Organism: Homo sapiens
Source: ChEA3 tissue library, innate immunity
Content: genes co-expressed with the factor in samples of this tissue

Co-expressed genes (300):
TNFAIP3, MAMLD1, RELA, TRAF3IP2, SLAMF7, RNF19B, SOCS3, NOCT, HIVEP2, TNIP3, PFKFB3, IL7, SOD2, ELOVL7, STAT4, B4GALT5, RIPK1, DCP1A, GPR132, ZC3H12A, PTPN1, IL15RA, TICAM1, TRIM25, PML,
TRAF1, ABTB2, GCH1, OASL, PELI1, IL1RN, DYRK3, CH17-472G23.4, MEFV, TDRD7, HELZ2, DNAJB6, NAMPT, ACOD1, IL10, N4BP2L1, ZNFX1, NECTIN2, TRIP10, KLF9, PANX1, PTGS2, RBBP8, TNFAIP2, SMIM3,
CASP5, RAPGEF2, TNIP1, ATXN7L1, ZHX2, TNFAIP8, ABI1, ARL5B, PTX3, IL27, NFKB2, CD274, LCP2, SLCO3A1, MAP3K8, TRIM26, NDST2, DHX58, SAV1, HDX, GRAMD1A, TP53INP2, TJP2, TNFSF9, CYRIA,
RP2, ZC3HAV1, LITAF, ARID5A, ICAM1, BCL3, BATF2, PRDM8, TMEM185B, SLC25A28, ANKLE2, IL1R1, PNRC1, MASTL, SBNO2, PTGES3P1, RND1, PLAGL2, PPP1R15B, HERC6, RIGI, ADA, CCL4, CR1L, ZBTB42,
SOCS1, ZNRF2, IFIH1, MGAM, DDX60L, WBP4, ACOX3, NOD1, ADORA2A, SPSB1, BMP6, CCNJ, IL15, RIN2, IRAK2, NKX3-1, RBM7, SNN, TMEM63B, PHF11, IFI44, PDGFRL, CMPK2, SSTR2, PALM2AKAP2,
ELF4, ATP10A, RIPOR3, SHFL, ITPKC, GBP2, PLA2G4A, MFHAS1, HS3ST3B1, CLCF1, ZNF277, RP11-726G1.1, MB21D2, NBN, SLAMF1, FSD1L, RHBDF2, ELL, GTPBP1, IL10RA, PRPF3, HERC5, HCAR2, CYP21A2, STRIP2,
XBP1, EPG5, CGAS, IL4R, PLSCR1, SLC9A8, DENND5A, LACTB, NFKB1, DRAM1, SLC41A2, DUSP2, NEURL3, PIM3, EHD1, BLZF1, RHOU, WTAP, AQP9, TMEM217, NFKBIA, GS1-114I9.3, LRRC32, GJB2, BCL2A1,
ACVR1B, OSR2, TP53BP2, PPP3CC, FNIP2, MX2, IFIT1P1, WI2-1896O14.1, CD40, TIPARP, GTF2B, N4BP1, APOL2, ZNF200, LIMK2, RPS6KC1, CD44, PI4K2B, FKRP, RABGEF1, HCG4P11, CDKN2B, CDC42EP2, CMAHP, AC112198.1,
CFHR3, EZH2, SGPP2, APOL6, ADGRE2, KMO, UBE2Z, TMEM106A, ARHGEF11, GBP1, STX11, CCL4L2, NIPAL4, MMP19, SIK3, TICAM2, SSUH2, APOL1, FICD, SPATA2, CYLD, NCOA7, STK26, LILRB2, RHCG,
GMEB2, SPATA13, CFAP99, PTGIR, DDX60, RTP4, PLAGL1, RIPK2, STX5, OXTR, CANT1, TENT2, PARP12, PNPT1, TMEM140, ARFGAP3, PRLR, CTD-3088G3.8, CCRL2, LRP12, ANTXR2, RSAD2, AC009950.1, MGAT2, PIM1,
CYP7B1, ACSL1, DNAJB9, BIRC2, CTNNBL1, FFAR3, AMPD3, BACH1, GCNT4, LSS, RP11-12A2.1, GRAMD2B, CCDC117, STOM, SMURF1, IL2RA, MCTP1, DLL1, SMAD7, SDC4, IFIT3, CNP, PHACTR4, TBC1D22B, GPRC5A,
CASP7, ELMO2, STAT5A, TRIM5, PGM5, PDE4DIP, SP140L, ASTL, PSTPIP2, SCN1B, INSIG1, PDE4B, DNAAF1, RNF122, GBP1P1, TRGC1, LRCH1, BTN2A1, RP11-111K18.1, CFLAR, STK17A, ETV7, KRT8P31, CCL5, BAZ1A

Transcription factor: ELK1 (ETS transcription factor ELK1)
